GO term: negative regulation of immune response
Species: Sus scrofa
Database: Gene Ontology annotations
Description: Any process that stops, prevents, or reduces the frequency, rate or extent of the immune response, the immunological reaction of an organism to an immunogenic stimulus.
Identifier: GO:0050777
Synonyms: down regulation of immune response; down-regulation of immune response; downregulation of immune response
Parent terms: is a negative regulation of immune system process; is a negative regulation of response to stimulus; is a regulation of immune response
Regulates: negatively regulates immune response
Child terms with annotated genes: negative regulation of adaptive immune response (37); negative regulation of type 2 immune response (8); negative regulation of immune response to tumor cell (10); negative regulation of inflammatory response to antigenic stimulus (5); negative regulation of humoral immune response (13); negative regulation of mast cell activation involved in immune response (3); negative regulation of eosinophil degranulation (1); negative regulation of memory T cell differentiation (1); negative regulation of T-helper cell differentiation (12); negative regulation of innate immune response (54); negative regulation of T cell activation via T cell receptor contact with antigen bound to MHC molecule on antigen presenting cell (1)
Aspect: biological process
Evidence codes: IEA electronic annotation; ISS sequence or structural similarity

Genes annotated directly (3):
- FOXP3 (forkhead box P3): involved in, IEA
- MC5R (melanocortin 5 receptor): involved in, IEA; ISS
- PDCD1 (programmed cell death 1): involved in, IEA

Further genes annotated to more specific terms (100):
IL27RA, NLRP6, GIGYF2, K7GLM8, LOC100736569, PSMA1, HAVCR2, TBX21, F1S342, SPINK5, TNFAIP3, NLRP4, NLRC3, YWHAZ, CEP63, INS, AHR, USP5, C4BPB, UFL1, MUL1, ENPP3, RC3H2, ARG2, ISG15,
METTL3, KLRD1, A2M, LOXL3, TRIM21, IL2, TGFB1, PARP14, ANXA1, SELENOS, ATG5, SERPING1, BANF1, NECTIN4, LAG3, CD69, DTX4, CLU, FAM3A, ALOX15, IL29, MMP12, TREX1, CD274, TREM2,
STAT2, LYAR, OTOP1, DCST1, ZDHHC18, TRAFD1, SMAD7, JAK3, FER, A0A287BLF6, ARRB2, USP38, ASCL2, CD59, CD46, TTLL12, FOXJ1, STAT5A, ACOD1, IL4I1, MAPK3, INPP5D, CACTIN, DHX58, SAMHD1,
SLAMF1, A0A287BA94, PTPN6, LOC100519283, RC3H1, PARP1, PSMB4, PARP3, PTPRC, PIM1, IL33R, YTHDF2, CCR2, USP18, SERPINB9, OAS1, TYRO3, TIGIT, IFNB1, DDX39A, NMI, CLEC12B, USP15, NLRC5, HFE
